endoplasmic reticulum-endosome tether activity
Mus musculus, Gene Ontology annotations

The binding activity of a molecule that brings together an endosome membrane and an ER membrane either via membrane lipid binding or by interacting with an endosome protein, to establish and facilitate organelle exchange.

Identifier: GO:0170016
Parent terms: is a endoplasmic reticulum-organelle membrane tether activity
Aspect: molecular function
Evidence codes: IDA direct assay; IEA electronic annotation; ISO sequence orthology; ISS sequence or structural similarity

Genes annotated directly (3):
- Pdzd8 (PDZ domain containing 8): enables, IDA PMID:32917905; ISS; IEA; ISO
- Vapa (vesicle-associated membrane protein, associated protein A): enables, IEA; ISO
- Zfyve27 (zinc finger, FYVE domain containing 27): enables, IDA PMID:32917905; ISO; IEA
